Organism: Canis lupus familiaris
Source: Gene Ontology annotations
Aspect: biological process
Evidence codes: IEA electronic annotation

Genes annotated directly: involved in, IEA (5):
ZDHHC20, ZDHHC9, APOE, PC, CSF1R

Further genes annotated to more specific terms (14):
- CCNT1 (cyclin T1)
- CDK9 (cyclin dependent kinase 9)
- CHD1 (chromodomain helicase DNA binding protein 1)
- EP300 (E1A binding protein p300)
- JUN (Jun proto-oncogene, AP-1 transcription factor subunit)
- LEF1 (lymphoid enhancer binding factor 1)
- RRP1B (ribosomal RNA processing 1B)
- SMARCB1 (SWI/SNF related, matrix associated, actin dependent regulator of chromatin, subfamily b, member 1)
- SP1 (Sp1 transcription factor)
- STOM (stomatin)
- TAF11 (TATA-box binding protein associated factor 11)
- TBC1D20 (TBC1 domain family member 20)
- TFAP4 (transcription factor AP-4)
- ZNF639 (zinc finger protein 639)

GO term: host-mediated activation of viral process
A process in which a host organism initiates, promotes, or enhances the normal execution of a biological process being mediated by a virus with which it is infected.
Identifier: GO:0044794
Synonyms: positive regulation by host of viral process
Parent terms: is a host-mediated perturbation of viral process
Child terms with annotated genes: host-mediated activation of viral transcription (12); host-mediated activation of viral genome replication (2)
